# autosomal dominant intellectual developmental disorder 5

Organism: Mus musculus
Source: Alliance of Genome Resources disease annotations
Evidence codes: IEA electronic annotation

An autosomal dominant intellectual developmental disorder that has material basis in an autosomal dominant mutation of the SYNGAP1 gene on chromosome 6p21.32.

Associated genes (1):
- Syngap1 (synaptic Ras GTPase activating protein 1 homolog (rat)): implicated via orthology, IEA based on SYNGAP1 (Hsa)

Identifier: DOID:0070035
Synonyms: autosomal dominant mental retardation 5; autosomal dominant non-syndromic intellectual disability 5; INTELLECTUAL DISABILITY, AUTOSOMAL DOMINANT 5; MRD5; SYNGAP1-RELATED CONDITION; SYNGAP1-RELATED DEVELOPMENTAL AND EPILEPTIC ENCEPHALOPATHY
Parent terms: is a autosomal dominant intellectual developmental disorder
